# Macular Degeneration, Early-Onset

Organism: Homo sapiens
Source: Rat Genome Database disease ontology annotations
Evidence codes: IAGP association of genotype and phenotype

Genes annotated directly (1):
- FBN2 (fibrillin 2): IAGP from ClinVar; IAGP from OMIM; IAGP from ClinVar PMID:11754102; 13 more

Identifier: DOID:9006437
Synonyms: EOMD
Parent terms: is a macular degeneration
